# glycerol kinase deficiency, juvenile form

Organism: Homo sapiens
Source: GenCC gene-disease validity submissions

Genes (1):
- GK (glycerol kinase): supportive (x-linked recessive, Orphanet) PMID:8651297

Identifier: MONDO:0017295
